Organism: Homo sapiens
Source: PathWhiz, Enrichment Map gene sets

Genes (26):
- KCNA2 (potassium voltage-gated channel subfamily A member 2)
- NTH2
- BGL2
- YHL012W
- GSC2 (goosecoid homeobox 2)
- TSL1
- TPSAB1 (tryptase alpha/beta 1)
- GSY1
- FKS1
- GLK1
- EXG2
- HK1 (hexokinase 1)
- PSORS1C2 (psoriasis susceptibility 1 candidate 2)
- ATOH1 (atonal bHLH transcription factor 1)
- EXG1
- GSY2
- ROT2
- PGI1
- NTHL1 (nth like DNA glycosylase 1)
- FKS3
- GLC3
- SUC2
- TPS3
- PRM15
- HK2 (hexokinase 2)
- FBXO43 (F-box protein 43)

Pathway: Starch and Sucrose Metabolism
Identifier: PW002481
